Organism: Homo sapiens
Source: MSigDB 2026.2.Hs, GO molecular function

Members (5):
AGXT2 MGAT4A GPT2 GPT AGXT

Set: GOMF_L_ALANINE_OXO_ACID_TRANSAMINASE_ACTIVITY
L-alanine:oxo-acid transaminase activity
Exact source: GO:0047635
